Phenotype: increased cellular cAMP level during glucose starvation
Species: Schizosaccharomyces pombe
Database: PomBase single-locus phenotype annotations
Description: A cell phenotype in which the amount of cyclic AMP measured in a cell is higher than normal when the cell is subject to glucose starvation.
Identifier: FYPO:0001663
Synonyms: increased cellular cAMP level during glucose depletion; increased cellular cAMP level during glucose deprivation; increased cellular cAMP level in response to glucose starvation; increased cellular cyclic AMP level and during cellular response to glucose starvation
Parent terms: is a increased cellular cAMP level

Genes whose perturbation gives this phenotype (1):
- pka1 (cAMP-dependent protein kinase catalytic subunit Pka1): git6-261 (unknown, Not assayed or wild type, Substance quantification) PMID:8227198
